Organism: Caenorhabditis elegans
Source: WormEnrichr library GO Biological Process AutoRIF Predicted zscore
Set type: genes predicted for the term from their co-expression with genes already linked to it

Genes (200):
aap-1 alg-2 ani-1 apc-17 aph-1 apr-1 ari-1.4 arle-14 asd-1 athp-2 baz-2 bed-1 bet-2 bltp-2 brf-1 C04A11.2 C25A11.2 C50B6.3 C50F2.2 cam-1 capg-1 cbp-1 cdc-25.2 cdh-4 cdl-1
ced-4 ced-9 ceh-44 ceh-58 cfp-1 chd-7 chdp-1 cic-1 citk-1 citk-2 cls-3 cnt-2 coh-1 csk-1 cyk-4 daf-1 daf-19 dcap-2 dom-3 dpff-1 dpy-21 dscc-1 ebax-1 efl-1 efn-4
emb-5 epc-1 ergo-1 eya-1 F12F6.1 F31A3.5 F59E12.1 fcd-2 gei-4 gei-6 gfl-1 gid-1 gogo-1 gon-4 grk-1 gsox-1 hcp-6 hel-1 him-1 hlh-2 hmp-2 hmr-1 hrpa-1 hrpf-2 hsr-9
htz-1 icp-1 ing-3 inx-3 inx-7 isw-1 jhdm-1 jmjd-2 K08F9.4 knl-2 lag-1 lat-1 let-418 let-526 lex-1 lin-54 lin-65 lsd-1 lsy-12 mab-20 mbk-2 mbtr-1 mcd-1 mcm-10 mcm-3
mcm-7 mei-1 mes-4 mig-14 mrg-1 mtm-3 mvb-12 mys-1 nhr-20 nlr-1 noca-1 npp-10 npp-8 nrd-1 nyn-2 orc-4 otub-4 panl-3 pbrm-1 pcaf-1 pcmd-1 phf-10 picc-1 pig-1 pir-2
pis-1 plk-1 pola-1 pole-1 pqe-1 pqn-65 prp-8 R05D3.8 R07E4.5 R09F10.3 rad-54.L2 rbbp-5 rbr-2 rde-10 rgr-1 rif-1.1 rig-4 rsa-2 sam-10 sax-3 sax-7 scc-1 sdc-1 set-16 set-21
sftb-1 sin-3 smc-3 smc-4 smk-1 snpc-4 snrp-200 sop-2 spat-3 srgp-1 ssup-72 sup-17 supr-1 sur-2 swsn-1 swsn-4 swsn-7 T20F5.6 T20F7.1 taf-3 tam-1 tba-1 tbp-1 teg-4 ten-1
tim-1 tlk-1 tol-1 top-2 trcs-2 tres-1 trr-1 ubr-5 ulp-2 unc-40 unc-71 unc-84 vab-1 viln-1 W05H9.2 W05H9.4 wnk-1 xpo-1 Y119C1A.1 Y71A12B.12 Y77E11A.7 zen-4 ztf-18 ztf-3 ztf-8

Gene list: establishment or maintenance of epithelial cell apical/basal polarity (GO:0045197)
